Disease: Martsolf Syndrome 2
Species: Rattus norvegicus
Database: Rat Genome Database disease ontology annotations
Description: An autosomal recessive disorder with the main features of congenital cataracts, mildly to severely impaired intellectual development, and facial dysmorphism. Caused by homozygous mutation in the gene encoding the catalytic subunit of RAB3 GTPase-activating protein (RAB3GAP1) on chromosome 2q21. (OMIM)
Identifier: DOID:9000980
Synonyms: MARTS2
Parent terms: is a Facies; is a Martsolf Syndrome
Evidence codes: ISO sequence orthology

Genes annotated directly (1):
- Rab3gap1 (RAB3 GTPase activating protein catalytic subunit 1): ISO from OMIM; ISO from ClinVar PMID:18414213
